Organism: Mus musculus
Source: Gene Ontology annotations
Aspect: molecular function
Evidence codes: IBA biological aspect of ancestor; IEA electronic annotation; ISO sequence orthology

Genes annotated directly (2):
- Pomgnt1 (protein O-linked mannose beta 1,2-N-acetylglucosaminyltransferase): enables, ISO; IBA; IEA
- B3gnt3: enables, IEA

GO term: beta-1,3-galactosyl-O-glycosyl-glycoprotein beta-1,3-N-acetylglucosaminyltransferase activity
Catalysis of the reaction: beta-D-galactosyl-1,3-(N-acetyl-D-glucosaminyl-1,6)-N-acetyl-D-galactosaminyl-R + UDP-N-acetyl-D-glucosamine = N-acetyl-beta-D-glucosaminyl-1,3-beta-D-galactosyl-1,3-(N-acetyl-beta-D-glucosaminyl-1,6)-N-acetyl-D-galactosaminyl-R + UDP.
Identifier: GO:0047223
Parent terms: is a acetylglucosaminyltransferase activity; is a catalytic activity, acting on a glycoprotein
